Gene set: Epileptic Encephalopathy
Species: Homo sapiens
Database: Enrichr library GeDiPNet 2023
Set type: genes associated with a disease
Resource: http://gedipnet.bicnirrh.res.in/

Genes (268):
AARS1, ACAD9, ACSF3, ACTL6B, ACY1, ADAM22, ADSL, AIMP2, ALB, ALG13, ALG9, ALOX15P1, AMACR, AMT, AP3B2, APP, ARHGEF9, ARV1, ASNS, ATAD1, ATP1A2, ATP1A3, ATP5F1A, ATP5F1D, ATP6V1A,
ATP7B, BOLA3, BSCL2, C17orf100, CACNA1A, CACNA1B, CACNA1E, CACNA2D2, CAD, CARS2, CDK2AP1, CDK5R1, CHD2, CIZ1, CLP1, CLPB, CLTC, CNKSR2, CNPY3, CNTNAP2, COG8, COQ2, COQ9, COX15, CP,
CPEB1-AS1, CPLX1, CPT2, CSNK1E, CTC1, CUX2, CYC1, CYFIP2, CYP2A6, DENND5A, DGUOK, DHDDS, DLD, DMXL2, DNM1, DNM1L, DOCK7, DPM2, EEF1A2, ETHE1, FADD, FBXL4, FCSK, FGF12, FLNA,
FOLR1, FOXRED1, FRRS1L, GABBR2, GABRA1, GABRB1, GABRB2, GABRB3, GABRG2, GBA1, GCDH, GCSH, GLDC, GLS, GLUL, GLYCTK, GOT2, GPHN, GPR35, GPT2, GRIN1, GRIN2B, GRIN2D, GUF1, HCN1,
HIBCH, HMGCL, HNRNPU, IBA57, IFNB1, IFNG, ITPA, KCNA2, KCNB1, KCNQ2, KCNT1, KCNT2, KCTD3, KYNU, LAMC3, LIAS, LIPT2, LYRM7, MAGI2, MAPK10, MAT1A, MDH2, MECP2, MPO, MST1,
MT-CO1, MT-CO2, MT-CO3, MT-CYB, MT-ND1, MT-ND2, MT-ND3, MT-ND5, MT-ND6, MT-TC, MT-TF, MT-TK, MT-TL1, MT-TQ, MT-TS1, MT-TS2, MT-TV, MT-TW, MTOR, MTRFR, NADK2, NAGS, NAXD, NAXE, NDUFA1,
NDUFA11, NDUFA6, NDUFAF1, NDUFAF2, NDUFAF3, NDUFAF4, NDUFAF5, NDUFB10, NDUFB11, NDUFB3, NDUFB9, NDUFS1, NDUFS2, NDUFS3, NDUFS4, NDUFS6, NDUFS7, NDUFS8, NDUFV1, NDUFV2, NECAP1, NEDD4L, NOTCH3, NPHP3-ACAD11, NRXN1,
NTRK2, NUBPL, NUP214, NUS1, OGG1, OTC, PACS2, PARS2, PHACTR1, PHGDH, PIGA, PLAA, PLCB1, PNPO, PPP3CA, PRNP, RANBP2, RHOBTB2, RNASEH2B, RNASEH2C, RNASET2, RNF13, ROGDI, RYR3, SCN1A,
SCN1A-AS1, SCN1B, SCN3A, SCN8A, SCN9A, SCO1, SERAC1, SERPINI1, SIK1, SLC12A5, SLC13A5, SLC19A3, SLC1A1, SLC1A2, SLC22A5, SLC25A1, SLC25A10, SLC25A12, SLC25A20, SLC2A1, SLC35A1, SLC35A2, SLC6A1, SLC6A5, SLC6A9,
SMC1A, SNX27, SOX5, SPTAN1, ST3GAL3, STAMBP, STXBP1, SUCLG1, SYNGAP1, SYNJ1, SZT2, TBC1D24, TBC1D7, TBCD, TBCE, TBCK, TCF4, TGFB1, TH, TIMM50, TIMMDC1, TMEM126B, TMEM70, TPTEP2-CSNK1E, TRAK1,
TRAPPC12, TREX1, TRIT1, TSC1, TSC2, TSFM, TUFM, TWNK, TYMS, UBA5, UGDH, UGT1A1, USP19, VARS1, WASF1, WWOX, YWHAG, ZNF292
